Relations of Homo sapiens F11R in MSigDB transcription factor motif sets, through Pathway Commons

F11R has its expression controlled by ELK1; FOXO4; LEF1; NHLH1; REPIN1; SRY; UBP1.